Phenotype: viability: decreased (calcium dichloride)
Species: Saccharomyces cerevisiae S288C
Database: Saccharomyces Genome Database phenotype annotations
Parent terms: is a viability: decreased

Genes whose perturbation gives this phenotype (1):
- CMP2 (calcineurin catalytic subunit A): overexpression, classical genetics, alpha-factor (12 hr) PMID:9190206
